# catalytic complex (part 2 of 2)

Organism: Homo sapiens
Source: Harmonizome dataset COMPARTMENTS Text-mining Protein Localization Evidence Scores
Set type: cellular component
Association: protein-cellular component associations from automated text-mining of biomedical literature
Measurement: association by text-mining

A protein complex which is capable of catalytic activity. (Gene Ontology, GO_1902494)

Genes, continued:
XRCC5, MRPL49, HTATIP2, CDK18, CDKN2D, NUSAP1, MYOD1, MAP3K20, IL17RC, ATP23, KIF11, PLCB2, NME1-NME2, ADIG, ZBTB7A, PRNP, PCGF2, RAB21, UBB, NUP133, RGS19, LUZP6, IMPA1, DNAJC2, UBR5,
SHD, EN1, CANX, ERI1, CENPA, CLTA, ASH1L, PRODH, ATOH1, MDFI, CENPF, PRKAB2, LAMTOR2, PPFIA1, ELOVL4, CCL15, GAS1, HSPA9, GPSM1, PCSK6, CTSA, CRH, SSR4, ANKRD2, PSMD11,
CPNE1, NOL9, NPRL3, CEBPZ, GTSE1, DYNLL2, PRKD3, NPY, METTL14, CHUK, PIAS3, PSMB5, PLEKHM3, SPEF2, TRO, SPOPL, PKD1P6, PTH, PEG3, COX4I2, PDLIM1, PDK2, CDKN2C, APOH, PAX2,
INPP5B, COX10, TRIM28, ACTR3B, KLHL20, ASPRV1, TARBP1, CSN1S1, NDUFAF4, NRIP1, NDUFA10, GNGT2, MAPRE2, GRB14, DYNC2LI1, DUOXA2, MAT2A, LECT2, GNAI2, HIC2, BRD3, PHGDH, NAB1, CBX6, CNNM2,
ADRB2, OFD1, REL, MAL2, PDCL, ARRB1, DYNC1LI2, IKZF1, PRDM14, CAB39, XPA, PDGFRA, ZFYVE1, MSH2, OPRM1, B4GALT1, PPP2R1A, PRMT7, CYTH1, GNB1, CAMK1D, CD48, KDM5A, BAGE3, MYF6,
DAP, UCP3, TH, MCF2, HBD, DOHH, PKD1, VPS16, ZNF217, MIER1, NDUFAF6, IGF2BP1, SLC25A27, AJUBA, MAOB, ADCYAP1, ELP1, INO80D, EGLN1, LSM14A, DUOXA1, BCKDK, LALBA, RGS11, NDUFAF5,
IDE, HSD17B10, PRKAB1, GAB2, LCT, EGR2, A2M, SPDL1, DHFR, NEU1, CRYGD, AGTR1, TPT1, KLHL12, KLHL7, RGS10, COX5B, MYLK, UNG, HOXC8, ORC6, ARID1A, ISG15, MLH1, DCAF12,
USP12, JUNB, RBSN, ATG16L1, MTERF1, CASP9, EGR1, KIF1A, RYR3, KRT3, SENP1, TGM1, LIPT2, ENG, SURF1, DEFA1B, NDUFAF3, ALG3, SCIN, FNDC1, RGS18, TXLNG, OASL, RIC8B, RHEB,
RPL26L1, NDUFAF7, SERPINB6, HRNR, KIF5B, PMS2P5, PI3, CLCN3, CPA1, NCF4, TEF, GNG2, MAPK14, XRCC3, DRC4, CNTLN, BCL2L1, ARF1, AFG3L2, UPF2, PARD6A, DEFA1, CSTF1, IRF4, SCN2A,
SP3, STAT3, KRT86, KDM3A, RELB, IL24, GPSM3, FZD5, MAP1S, M6PR, HADH, MLKL, MRFAP1, MIR27B, ARID4A, SPG7, NT5C, ALDH3A2, FCGR2B, TBX5, CAMK2A, FRAT1, RCC1, ESR2, RGS20,
CD19, ADH4, DIABLO, NDUFA8, SAT1, WBP11, ITM2B, MARCKSL1, GEMIN7, TRAF5, MARK2, NPAT, NELFA, SPPL2B, FKBP4, FNIP2, MAPK3, KHDRBS2, GNGT1, FNIP1, LRPPRC, GNAZ, MYCBP, TOB1, ATMIN,
RYBP, BRMS1, TRPC4AP, BMF, PLD1, BRMS1L, RSPO1, HADHA, ENO2, SOCS5, GTF2H1, COX6A1, CLCA1, DAPK1, OXCT1, RASD1, FBP1, FBXO32, CCDC88A, HIPK2, CD52, ABHD14A, GBX2, ELP4, KIF2A,
ETFDH, MPG, KCNJ3, DYNC2I2, GANAB, TSC2, KMT5B, HOXB4, NDUFV3, RAB6A, CFLAR, PCGF1, SMN2, SLC25A51, LUM, DTNBP1, PTCD2, GRM7, MGAT5, RACK1, S1PR2, BDKRB2, WTAP, ADH1B, TMOD4,
PRSS12, NDUFB3, RBM23, PLA2G15, ACVR2A, LDHAL6A, CLU, NDUFS5, RHOBTB1, EEF1G, ASPN, HAO1, MSRA, PRSS3, PPARGC1A, RASD2, SELENOK, TRIM63, RUNX1T1, SLC15A1, HAO2, CD59, COX6C, REST, RBP7,
RAG2, JMJD6, ELAVL3, UBA52, CBL, GADD45G, TERF1, CAPRIN2, NNMT, MFN2, XDH, VIRMA, CCN2, RIPK3, ALAS2, PAXIP1, ERCC1, GNA13, HBB, KCNA5, ACTR1A, RGS17, GCDH, GTF2H3, UHRF2,
LIG4, ACTG1, KDM5B, SLC5A5, KIFC2, GNAT2, ATP5MG, RECQL4, P4HB, CITED1, PRKD1, GPD1L, ALDOA, ETV6, SPPL2A, MTNAP1, ALDH5A1, FOXP3, NDUFB5, ACE, NDUFB7, PCF11, TMTC1, SRSF1, DDX17,
MMUT, OPA1, MIR22, ABL1, NGF, BAX, MC5R, CTH, GLUD1, COX7A1, TMEM51, S1PR1, F2R, CFB, INPP5D, NHEJ1, PARPBP, FIRRM, CLPS, SUMO1, LSM1, FOXA2, HUWE1, KLF9, PSMA8,
PXDN, GPANK1, FGF19, RAD50, NUCB1, CYFIP2, SUOX, ERLEC1, GLRX2, INPP5A, ATN1, XRN2, CDH1, NDUFC2, FZD2, SNAI2, SLC17A5, ZBTB16, SH2D1A, PLEKHG2, KCTD21, GNA12, ASB4, CELSR3, INPPL1,
RFX1, DPP4, ZNF222, DNAJC5, TANK, PPM1G, NSMCE2, CIAPIN1, GNG5, ARRB2, WIZ, ABO, MTHFS, PHAX, COL4A1, CD40LG, CARD9, CPA2, LCK, POLDIP3, CFAP20, IKBKE, ECSIT, CDC20B, OR5I1,
RGS9, LGR4, MEIS1, LDLR, ALAS1, NOD1, CIDEB, WNT1, SHC2, RPL26, ALDH2, FGF2, IL13, GNB4, AGPS, CA2, TMEM126B, RNF220, ZNF157, NF1, TRAF2, KIRREL3, SNAPIN, IRF3, ARID1B,
PRMT6, IP6K1, THTPA, PNN, MEF2A, FBXO17, ANO1, LDB1, TNIP1, DNASE1, TDH, DCTD, PCGF6, GADD45B, GNAT1, AKR1C4, ATRX, WRN, DEAF1, RPS6KA5, DYNLRB2, GP5, PLCB1, IDH3B, RAD51,
SEMA3D, TROAP, MLX, S1PR4, CAMP, BICDL1, NDUFB8, PDLIM2, CTSE, KIF20B, HOXA10, PHC1, TACC3, TDP1, BLVRB, YWHAZ, NOD2, MYO7A, SRF, PMPCB, IBA57, CFTR, KRAS, SLC52A3, MAN1A1,
STAB2, LATS1, CCL16, EPAS1, GATA6, FCGR1A, YAF2, KIF3A, TMEM71, NINL, ELOVL6, SLC25A16, SORBS2, EME1, DPYSL2, SNX4, WDR26, STRADA, SCO1, SLC3A2, IFNB1, MAP3K8, SIK2, CDX1, RAPSN,
PRSS58, NCAM1, PRDX2, NEURL2, CHRM2, LGALS4, NEUROG2, ADRA2A, APOBEC3C, NMRAL1, CYP26A1, DNM1L, RARG, SEL1L, B4GALNT2, PHB1, VIM, RTN4IP1, RTN4R, APEX1, ACBD6, LTBR, E2F3, ELP2, ARID4B,
AGXT, FGFR3, ALKBH5, PAPPA, PRKAG2, MAVS, CR1, NSD2, SLC6A6, GFM1, MAP3K3, RPL30, TEKT2, AGL, PAPSS1, NDUFB10, ZNF22, KIF5A, NCOR2, MAGEA3, SLC2A1, SOS2, MAP3K1, NKX2-8, SAP25,
SIVA1, IGLV7-43, SRRM1, GNAO1, CCN1, PREX2, CHRM1, TAF6L, RPS11, TPX2, KIT, PHC3, CCL11, ALPG, EWSR1, IFT27, ACTN4, ACAA1, ALPL, OGT, CASQ1, ALPP, NPHP3, MED23, GLI2,
PPP1R1A, ZFP42, EIF3M, PIPOX, PCNT, KIR2DL3, CPT1A, CASQ2, CRK, S100A7, NUTM1, SLC39A2, FBXO22, EDARADD, GNG3, BANF1, S100A2, BIK, FOXN1, KLHL10, DPH3, PHC2, PSMA4, ACTBL2, MIR146A,
KCTD12, RNF144A, HSF2, RIPK4, IRAK4, CDK5, MMP11, COLEC12, SDSL, SKA3, LUC7L3, LOXL1, MAST4, MTHFR, FGFR1, PRMT1, CASP10, GSTM1, MIR145, CRAT, IL7, ZWINT, USP11, CD79A, PAGE4,
TRPM8, AASDHPPT, NUPR1, RECQL, LGR6, TTLL9, RELN, COXFA4L2, DYNLRB1, PLA2G7, SPTBN2, STAM, GPSM2, KIR2DL1, ANPEP, PCK2, CRYBB2, CHAC1, EPN1, GZMA, CGB1, CENPH, CCDC88C, PRMT8, TULP3,
TUFM, PINK1, SOHLH1, PRB1, FDX1, ERBB2, PAK4, TRIM58, UQCC3, SMO, ZNF467, NDUFB9, NAT2, ALS2, DLGAP1, STK17A, TRAPPC9, NDC80, LSM4, CDK16, PBRM1, CRB3, GPR68, PIGA, TAB2,
ERG, KCNJ12, MISP, AADAT, BRD7, CFL1, PRDM2, PLEKHA6, LINGO1, LPAR2, MTHFD1L, CYP20A1, TARBP2, PPP1R1B, COQ5, CCL2, FLCN, EFCAB6, LMX1B, FBXO9, FAM107A, HDAC8, CYP26C1, KIFC3, CTSW,
CORO1B, CCR2, FZD1, MAPRE3, TLR3, GNAI3, RAD52, HLA-B, RRAS2, TAF1B, HIBCH, CYB5A, TMPRSS15, TMPRSS2, ITK, SORBS1, DISC1, GNG10, FRMPD1, PLCH1, ROMO1, PLCB3, CCR8, CD47, PLEKHB1,
DNAJC14, TRAF1, DLC1, MAT1A, CIRSR, CXCL12, MBD5, SNX6, HSPA1B, ERCC8, ADO, HMOX1, UBE2D3, PLD2, PPOX, ADIPOR2, COMMD1, MRPS27, PDCD4, H1-5, HOXD8, FPR1, DCDC1, DAB2IP, CAV1,
MSX1, BEST1, RRAS, TAF1A, TRAK1, ATP6AP2, MCM8, OS9, NKX2-1, HOOK2, TBL1X, NUDCD2, KCNJ5, S1PR5, ALDH1L2, TBCE, AKAP13, IGF2, ACSS3, WWP1, LHFPL5, PPP1R7, TRIM47, ALDH1L1, SUN1,
TENT4A, DBT, HAT1, BCAS3, CD1D, KDM4C, KIRREL1, SERP2, PPM1K, USH2A, USP7, SARAF, H2BC6, H2BC8, H2BC10, CGA, CARD14, AKAP10, DAP3, PARD3, ORAI1, MTFMT, FBLN5, GNA14, KCNH3,
KLF16, REM1, MYO6, HMMR, SARDH, DLL1, KTN1, IGLL5, CD99, SLC25A1, MPO, KCTD6, HERC1, EP300, CCL8, RGS22, PSMB1, MAP3K11, CD7, GNAT3, UQCR11, LBR, KIFAP3, DAOA, HSPB9,
LGR5, GAA, OXT, NR3C1, FOXN3, MLPH, IRAK1, SCO2, RHOT1, MAPRE1, TAB1, MOV10, PAQR9, SLC4A4, METAP1, TRIM9, NNT, NDRG1, FOXM1, FLNA, TEAD2, CFDP1, PVR, HIBADH, TXNRD1,
TTC1, FLOT1, PDPK1, MMP12, SPAG9, DSC2, NPS, ADCY10, FOXRED1, EHMT2, CD40, PLCG1, RDM1, ZDHHC23, CDH22, ACLY, DVL1, NDUFC1, TUBB6, YWHAE, DNAH10, SLC25A11, ELOVL7, ESRRA, DGAT1,
RNF169, TYRO3, TIMMDC1, RAD23A, CLK2, CHL1, KIF4B, COX6A2, NMB, ATP6V1D, NFIC, PROK2, BAG3, CD80, HYDIN, SFMBT1, RAB9B, BRD8, PATZ1, TBL1Y, LYVE1, MCM5, SOX13, ARHGAP1, NDUFA3,
NLK, NFIX, S1PR3, RSPH6A, ARHGDIA, SYTL3, AGO1, COX7C, CHRM3, COX6CP4, DAO, CLASP1, ZBTB17, KIF14, MTSS1, LYN, SOD1, TXK, RAP2A, SAT2, PDCL3, APC, PIN1, DSC3, FCF1,
LCLAT1, STAU1, ARF6, STIM1, CIB3, RHOBTB2, PTH1R, SIAH2, EDNRA, TULP2, ZNF10, GPC3, SUV39H2, CASR, MUC2, DHX30, PDIA3, HMGCL, PAFAH1B3, ATP5F1B, CEBPD, CAMKK2, GOLGA3, PPID, CCL13,
HSPA1A, PLCB4, RMND5A, FBXO28, CRHR1, KIF15, HS3ST5, NUCLEOLIN, CNOT2, TAF4, FGGY, CYP2B6, PARD6G, CISD1, CPLX1, HSPA2, PRSS1, RAB27A, SCTR, PFKL, HNRNPCL1, CSK, IFT88, RPF1, MINDY3,
EDNRB, ACKR5, ADAMTS2, PSAP, CD9, DEK, WFDC2, GPR4, BARX2, MTRFR, UQCRH, EYA2, TPO, NTRK3, GGT2P, KIF1B, TRIO, GATB, SAG, CDC123, ACSS1, RET, TRAF3IP2, TXNDC12, SAP30L,
PIGR, KCTD11, RAB35, ACADS, NME1, GNG11, DRC7, SMYD2, MIB2, ROS1, PTCD3, PTCD1, DUSP1, TTC29, ACTB, PRG4, SYP, FHIP1B, NFX1, OR51E2, RAB3IP, CHMP2A, EFS, TMUB1, FGF4,
FCGR2A, FUT3, KIF3B, SP1, SCRG1, ASCL2, YIF1B, RAPH1, WWC1, PCBD1, WNT3A, CEBPB, ALDH6A1, DAND5, CCP110, WDFY2, JUND, POLR1D, WT1, HACE1, KIF1C, CD82, IRF8, IFITM3, GP2,
ATP5IF1, IRF7, NLRC5, TWF2, FOXA1, RLIM, PLA2G1B, BRAP, WNT10A, HOXA2, ITGAM, DHX32, FDXR, HOMER3, DGKI, PAQR6, CLOCK, CFI, CXCR2, PNLIP, SNPH, EPM2AIP1, AR, PARVB, DBI,
TWIST1, OPN5, NRF1, RANBP2, ATP6V1A, KDM4A, LRR1, RFWD3, ENTR1, HOXC13, NEK7, SLC25A19, IFT22, TBXA2R, UPF1, RSPH4A, DSN1, UCN, HOXC5, ISCA1, CXCR5, FTH1, TGM2, NR5A1, KLHL22,
CCR5, TRIM11, GIPC2, HFE, HMGB1, RGPD3, SCGB2A2, PHPT1, PCM1, PSMA3, SNRNP40, FKBPL, RAD23B, MCM4, MGP, HDGF, ARHGAP25, MMP8, CHRNG, ETFA, INSC, FZD6, AP1M2, GIPC1, CYTH3,
AKAP4, UBXN11, AP2M1, SPHK1, ACTA2, NFE2L2, MAOA, RHEBL1, CPT2, CCL1, RGMA, GRK1, RARRES2, FTL, GNAI1, CAV3, SACK1D, E2F8, PTK2B, ANXA7, ACRBP, ATG4C, TRPM1, IFT57, IL7R,
FSD1, PON2, BMX, DHRS4, AMD1, GPHN, A1BG, LMAN1, PANK1, TNIK, ELANE, FBXL15, GPR17, FBXL4, GOLGA5, IGKV1-17, DVL3, LMO1, PTGER1, ERP29, KCNN4, MAF, DLG1, NAT14, NEUROD1,
ICAM1, IRAK2, CUTA, CDH3, TIMM23, EML3, ATXN3, BTNL9, ELN, ABRA, TAP1, SLC60A2, EIF2AK4, BAZ2A, AGAP2, PSMA6, IGHV3-30, LPP, EMP2, TTF1, PLIN1, GPR6, RNPS1, RAB1A, PGS1,
REV1, TARDBP, CDKL5, GDAP1L1, DHRS2, PDE3B, VAV2, TBX6, SDHAF3, COQ4, ATP6V1H, LRBA, PROS1, THRB, KIF2C, GATA2, SLC25A12, MDN1, ACAN, RHOBTB3, GLUL, F2RL1, TECPR1, PGA3, PGA4,
PSG1, PTHLH, BCL2, NEK9, ATG10, SRP54, TOP1, TTC21B, LIPE, NHERF4, PAGE5, TLR6, SPAG11A, LRG1, UBA2, PLIN2, SLC1A3, MT1B, GCGR, PSMA5, HARS1, PDZD2, NPTXR, NXF1, OXTR,
NLRP3, CARD17P, KIF21B, AQP1, KLF13, MARCHF9, GCK, PPP3R2, WNT5A, MICA, STRA8, RPTOR, SNX5, WDR35, NMBR, HLA-C, FAF1, MAPK13, CDH23, THRSP, CDC7, FAM162A, MAP2K3, MTRF1L, STK38,
TNK2, CNR1, NEK6, EPHB2, POTEI, VAV1, IPO5, STAT2, GRM5, MRPS16, ACT, RPS6KA1, USP1, ATP7B, DDC, CKS1B, ARHGEF3, RPS3, POTEF, KHSRP, CRY2, COX8A, CXCL5, SIX2, HS3ST1,
SPAG11B, MICOS13, ABCB7, PRL, SRSF2, PLCG2, FETUB, BCL11A, VAV3, ICMT, UST, TAC1, DDX21, COX15, RAG1, IL12A, KCNK13, CXCL8, SNRK, DST, PHLPP2, HNF4A, MYL2, FECH, DYRK2,
TRPM7, TRAF4, FBN1, RASSF3, SNX1, STMN2, RAB34, MYO1B, ACAT1, DENND5A, CXADR, RBM14, BAALC, ELAC2, TAS1R3, TXNDC5, MTRF1, GPC2, RABGAP1, KLF4, BCKDHB, DOK4, IL17F, NIN, MAP4K4,
HMGA2, NFS1, USO1, NOL3, CEACAM1, RAB3A, KLK15, BCKDHA, PTGER3, XCR1, CAMK2B, CYP21A2, CAPRIN1, CACNA1B, PPP1R9B, PAOX, ATF5, MMP9, CYP26B1, NHERF2, HLA-G, GLP2R, NEK4, KCNJ14, CHAF1A,
PTGIR, RARS1, TIPIN, ACHE, REN, DDN, GABBR1, PLOD1, EIF6, PARP1, UCP1, CAPNS1, CHKB, ELAVL1, MAP4K2, LEPR, COX7B, RB1CC1, PSPH, PIR, CXCR1, WAPL, NPPA, PAQR3, ACTG2,
GOLGB1, HSPB1, ASTN1, GRB7, LIPI, C1QBP, VEGFA, PTPRD, PSMA1, CLDN2, GPX3, AICDA, CCR1, MIR4315-2, MIR4315-1, CHCHD4, RAP1GAP, GOLPH3, RPF2, EI24, CCR3, PCDH8, FURIN, ROCK1P1, PIKFYVE,
GC, MOBP, DERL3, BMP4, G6PC1, RND1, CCNO, RTCB, ZP2, ACADVL, LDB3, ERVW-1, KNTC1, MYOG, YWHAB, CYP2D7, ANP32A, LIN9, BCAT2, RBPJL, PTPN12, HIF3A, CRY1, HFM1, IL10,
TST, FUBP3, GNPTAB, TOMM20, INSM2, ADCY5, GPX7, LHX3, CDC45, SYNE1, ERBB3, ADGRG6, AHSG, TXNRD2, GCH1, SRSF5, CD86, MNX1, PCK1, DCPS, VARS1, TNFRSF14, MPIG6B, CRTC3, ZNF79,
TXN2, DNAJB13, RAB3D, PSMD4, SNX8, P2RX2, ACP2, CLASP2, PTGER4, IL17RA, MPL, BCAT1, CCNB3, TDG, CETN1, GBP1, CCK, VNN2, KIF23, SATB1, STIP1, SLC4A5, LTB4R, GYPA, FGF8,
CHD1L, KLRB1, CASP7, SNRNP200, WNT9B, RILPL2, SPATA21, GATA4, PUS3, AMFR, LST1, ATF6B, GGT1, NCOA3, DSPP, ATP5MC3, OPRL1, NSF, CAP1, VAMP4, FPR3, TEKT1, TLR1, ARHGAP21, MARS2,
OPN4, STAT1, CSN3, SELE, STEAP1, MREG, PFDN5, GRIA2, GUSB, PROKR2, THBS4, TSHR, UTS2, STMN1, HNRNPU, LCP1, NEFL, SLC5A8, LDHAL6B, ZP3, EIF2AK3, DACH1, ST13, SPTA1, C1QTNF5,
IGF1R, EGR3, MEF2D, YES1, GRPR, TP53BP1, DLG4, UBE2B, RPS6, NME7, SLC6A7, PTPN14, GCOM1, BBS4, XCL1, PSMC6, RAB3B, RAB5A, CXCL11, WIPF2, DOK3, IFNAR2, ANXA5, HSPA8, PDE4D,
AVPR2, PLAUR, DDIT4, TMED2, LCMT1, MAP2K1, BIRC5, NUDT5, DNMT3A, ZYX, CALR, STAT5B, GLP1R, ADCY6, SST, CAV2, ASL, ATF4, YAP1, ATP5F1E, PELP1, YIPF5, CRKL, HPX, FYCO1,
WRNIP1, TNFSF10, CEL, NEK2, ETS1, EYA1, ARHGEF18, FOXC2, FAXDC2
